Factor: ZNF670 (zinc finger protein 670)
Species: Homo sapiens
Database: GTRD 20.06
Method: at least one ChIP-seq meta-cluster of the factor in the promoter, -1000 to +100 bp from the transcription start site

Bound genes (5):
- CASC3 (CASC3 exon junction complex subunit)
- ENSG00000225760
- ENSG00000254929
- STAT6 (signal transducer and activator of transcription 6)
- TMEM255A (transmembrane protein 255A)
